# regulation of respiratory gaseous exchange

Organism: Homo sapiens
Source: Harmonizome dataset GO Biological Process Annotations 2025
Set type: biological process
Association: gene-biological process associations from curated gene annotations
Measurement: association by literature curation

Any process that modulates the frequency, rate or extent of the process of gaseous exchange between an organism and its environment. (Gene Ontology, GO_0043576)

Genes (7):
- GPNMB (glycoprotein nmb)
- GRPR (gastrin releasing peptide receptor)
- MTG1 (mitochondrial ribosome associated GTPase 1)
- MTG2 (mitochondrial ribosome associated GTPase 2)
- NMBR (neuromedin B receptor)
- STK39 (serine/threonine kinase 39)
- UCMA (upper zone of growth plate and cartilage matrix associated)

Link: http://amigo.geneontology.org/amigo/term/GO:0043576
